Organism: Mus musculus
Source: Alliance of Genome Resources disease annotations
Evidence codes: IEA electronic annotation

Associated genes (1):
- Sparc (secreted acidic cysteine rich glycoprotein): implicated via orthology, IEA based on SPARC (Hsa)

Disease: osteogenesis imperfecta type 17
An osteogenesis imperfecta that has material basis in mutation in the SPARC gene on chromosome 5q33.
Identifier: DOID:0110338
Synonyms: OI17; osteogenesis imperfecta type XVII; SPARC-related condition
Parent terms: is a autosomal recessive disease; is a osteogenesis imperfecta
